Organism: Homo sapiens
Source: Harmonizome dataset GO Cellular Component Annotations 2025
Set type: cellular component
Association: gene-cellular component associations from curated gene annotations
Measurement: association by literature curation

Genes (47):
CALR, RRBP1, DNAJC21, SRP68, NCK1, RPS5, APEX1, OAS1, RPS25, SERP1, RPS23, RPL15, NR0B1, RPS26, HSPA14, MRPS34, PSMA6, RPL13A, SF1, RPS18, RPS4X, RPS9, RPL10L, GCN1, RPS10,
MRPS7, RPS11, NUFIP2, RPS29, RPL7A, RPL36A, RPS7, RPS4Y1, EIF4G1, RPL27, RPS3, RPS28, MRPL13, RPS27, RPS19, RPL23, RPS13, RPL9, RPL3L, EEF1A1, EIF2AK2, RPS17

Set: ribosome
An intracellular organelle, about 200 A in diameter, consisting of RNA and protein. It is the site of protein biosynthesis resulting from translation of messenger RNA (mRNA). It consists of two subunits, one large and one small, each containing only protein and RNA. Both the ribosome and its subunits are characterized by their sedimentation coefficients, expressed in Svedberg units (symbol: S). Hence, the prokaryotic ribosome (70S) comprises a large (50S) subunit and a small (30S) subunit, while the eukaryotic ribosome (80S) comprises a large (60S) subunit and a small (40S) subunit. Two sites on the ribosomal large subunit are involved in translation, namely the aminoacyl site (A site) and peptidyl site (P site). Ribosomes from prokaryotes, eukaryotes, mitochondria, and chloroplasts have characteristically distinct ribosomal proteins. (Gene Ontology, GO_0005840)
Link: http://amigo.geneontology.org/amigo/term/GO:0005840
